# IgM binding

Organism: Gallus gallus
Source: Gene Ontology annotations
Aspect: molecular function
Evidence codes: IEA electronic annotation

Binding to an immunoglobulin of the IgM isotype.

Genes annotated directly (1):
- C1QA (complement C1q A chain): enables, IEA

Identifier: GO:0001791
Parent terms: is a immunoglobulin binding
